Transcription factor: CBX2 (chromobox 2)
Species: Homo sapiens
Database: ChEA3 tissue library, skin
Content: genes co-expressed with the factor in samples of this tissue

Co-expressed genes (300):
RCOR2, SALL2, CAMKV, PHF21B, PDZD4, KIF5C, IGF2BP1, TUBB2B, KCNQ2, ADD2, NKAIN1, FGFBP3, ZIC2, CELSR3, PDE9A, RIMS4, CACNG5, KIF1A, BRSK2, LIN28B, KLHL23, SEPHS1, CRMP1, KIRREL2, SHD,
CRABP1, GAL3ST3, CENPVL1, RP11-141O19.1, FAM131B, ZIC3, MEX3A, ZIC5, MAGEL2, SALL4, CCDC177, PODXL2, LRRN1, ARID3B, VRTN, SYT6, ZDHHC22, OGDHL, PROM1, TRIM24, TRIM71, WSCD1, TMEM121B, GALNT17, ZNF423,
ACVR2B, YBX2, CACNG7, PHC1, CALB1, SEPTIN3, TMEM178B, USP44, HRH3, ENTREP2, TMEM132B, UNC13A, JPH3, NASP, UNC5D, MSX2P1, IGFBPL1, ALPL, PODXL, TAFA4, RHBDL3, PLPPR3, ZSCAN10, MSH2, NLGN3,
LIN28A, GABRB3, CNTNAP2, CECR2, ENHO, GLDC, NXPH1, NIPSNAP1, FIGNL2, PROKR1, COL26A1, NUP210, LAPTM4B, PPM1E, SNRPN, PHC1P1, GPC4, SLC7A3, SMO, OTX2, KDM1A, CRIPTO, BEND4, EFNA2, CNMD,
JPH4, C16orf96, PSIP1, CRIP3, RP11-554D14.2, NMRK2, RP1-302G2.5, N4BP3, CHST8, ZDHHC19, CBS, SYT3, TUNAR, ADCYAP1R1, LRIG1, GRID2, PRR36, TMEM151B, SCAMP5, TMEFF1, HIC2, KCNH2, CRYGEP, AKAP1, KLHDC7A,
CHST4, NXPH2, CLDN6, SINHCAF, CCDC92B, NR6A1, COL2A1, TRIM28, SOX2, CENPV, FGFR4, NLGN4X, RBPMS2, SYT1, SCN4A, LRRC3B, DNMT3B, PATZ1, TCF3, IGDCC3, LRFN2, IGF2BP3, ARVCF, C13orf42, TEAD2,
IGLON5, LPCAT1, BCL9, BNIP3P9, JARID2, TERF1, PARP1, ILF3, MSANTD3-TMEFF1, IL17RD, RAC3, GRIK5, SULT4A1, KCNG3, ADCY5, TOX3, LHFPL4, ADGRL2, ANKRD24, PALM3, IGSF21, C19orf84, MSI1, GPR19, LMNB1,
PABPC1L2B, AASS, L1TD1, EHMT2, MCRIP2P1, FZD5, SYT4, PVALB, ZMYM3, ZFP42, BTBD17, CACNA2D2, VASH2, B4GALNT4, NUDT10, FAM171A2, LINGO1, GABRA5, PTPRD, SPSB4, KDR, ZBTB12, EPHA8, ASB12, SMARCD1,
PFAS, PRKCG, SLC2A3, PRSS50, ORC1, ADGRL1, IGFBP2, TENM3, MARCKSL1, LL0XNC01-16G2.1, KLKB1, SMPDL3B, STRBP, PRSS44P, FREM2, ZNF48, NELL2, SOX3, ITLN2, VWDE, MSH6, RP11-364B14.3, KIF26A, DISP3, SLC16A1,
CRISPLD1, GPC2, MYCN, GDF3, EPHA7, RAB15, DPPA4, POLR3G, RAB17, UCMA, PELP1, NLN, NNAT, SCG3, ANOS1, RASL11B, LY6L, HES3, ATP1A3, LRRC4B, CTD-2561J22.2, FAM163B, AIF1L, SMARCC1, MGAT3,
EPHA1, PDYN, APELA, DPEP3, TACR3, HDAC2, TSPAN33, PLCH1, PURG, RCC2, ATP1A2, DPYSL3, SNAI3, TTBK1, LARP7, BUB1B, HCN4, ARHGAP19, SYT2, XKR7, PRDM14, RBM38, RNF2P1, PLA2G3, UNG,
MYH10, PIPOX, SEMA5B, CD200, FIMP1, KCNK5, HIP1, CHST13, FXYD6, TET1, MFSD6L, RP5-1155K23.4, GH2, SMARCA4, CACNA1I, HTR7, PRMT1, SEMA6A, HPCAL4, PRSS46P, MCM3, PTPRZ1, CD24, FAM220CP, PLEKHG4B
